Bosutinib
Homo sapiens, DSigDB

Evidence: kinase inhibitor profiling, FDA panel

Targets (141):
- IRAK4 (interleukin 1 receptor associated kinase 4): Kd 360.0 nM
- AAK1 (AP2 associated kinase 1): 4.4% of control activity at 1uM
- SRMS (src-related kinase lacking C-terminal regulatory tyrosine and N-terminal myristylation sites): Kd 100.0 nM
- MAP3K19 (mitogen-activated protein kinase kinase kinase 19): 0.0% of control activity at 1uM; Kd 16.0 nM
- MAPK6 (mitogen-activated protein kinase 6): 9.8% of control activity at 1uM
- EPHB2 (EPH receptor B2): Kd 8.4 nM; 0.0% of control activity at 1.00uM; 1.0% of control activity at 0.10uM
- STK4 (serine/threonine kinase 4): Kd 190.0 nM; 7.4% of control activity at 0.5uM
- CSNK1A1 (casein kinase 1 alpha 1): 13.0% of control activity at 1uM; Kd 280.0 nM
- TAOK3 (TAO kinase 3): Kd 340.0 nM
- MAP3K11 (mitogen-activated protein kinase kinase kinase 11): 7.4% of control activity at 1uM; 8.0% of control activity at 1.00uM; 13.47% of control activity at 0.5uM
- MAP2K5 (mitogen-activated protein kinase kinase 5): 6.0% of control activity at 1uM; Kd 8.2 nM
- MAP3K3 (mitogen-activated protein kinase kinase kinase 3): 1.2% of control activity at 1uM; Kd 54.0 nM; 11.8% of control activity at 0.5uM
- ULK2 (unc-51 like autophagy activating kinase 2): Kd 450.0 nM
- PIP4K2B (phosphatidylinositol-5-phosphate 4-kinase type 2 beta): 3.1% of control activity at 1uM
- IRAK1 (interleukin 1 receptor associated kinase 1): Kd 600.0 nM
- PRKCD (protein kinase C delta): 11.0% of control activity at 1uM
- CASK (calcium/calmodulin dependent serine protein kinase): Kd 830.0 nM
- HIPK4 (homeodomain interacting protein kinase 4): Kd 130.0 nM
- EPHB4 (EPH receptor B4): Kd 9.2 nM; 2.0% of control activity at 1.00uM; 10.0% of control activity at 0.10uM; 12.48% of control activity at 0.5uM
- MAP2K2 (mitogen-activated protein kinase kinase 2): 0.1% of control activity at 1uM; Kd 9.9 nM; 8.43% of control activity at 0.5uM
- NUAK2 (NUAK family kinase 2): 11.0% of control activity at 1uM; Kd 220.0 nM
- MAP3K2 (mitogen-activated protein kinase kinase kinase 2): 0.7% of control activity at 1uM; Kd 30.0 nM
- MAP2K1 (mitogen-activated protein kinase kinase 1): 0.5% of control activity at 1uM; Kd 19.0 nM
- EPHA4 (EPH receptor A4): Kd 18.0 nM; 1.0% of control activity at 1.00uM; 3.0% of control activity at 0.10uM
- TXK (TXK tyrosine kinase): Kd 72.0 nM
- FGR (FGR proto-oncogene, Src family tyrosine kinase): 12.0% of control activity at 1uM; Kd 6.3 nM; 11.49% of control activity at 0.5uM
- BMX (BMX non-receptor tyrosine kinase): Kd 200.0 nM; 14.48% of control activity at 0.5uM
- MAP4K5 (mitogen-activated protein kinase kinase kinase kinase 5): 0.1% of control activity at 1uM; Kd 0.5 nM; 1.0% of control activity at 1.00uM; 0.0% of control activity at 0.10uM
- STK32A (serine/threonine kinase 32A): 3.9% of control activity at 1uM
- FER (FER tyrosine kinase): Kd 360.0 nM
- EPHA2 (EPH receptor A2): 12.0% of control activity at 1uM; Kd 18.0 nM; 1.0% of control activity at 1.00uM; 4.0% of control activity at 0.10uM
- PTK2 (protein tyrosine kinase 2): Kd 570.0 nM
- DSTYK (dual serine/threonine and tyrosine protein kinase): Kd 380.0 nM
- BTK (Bruton tyrosine kinase): 5.8% of control activity at 1uM; Kd 4.8 nM; 1.0% of control activity at 1.00uM; 1.0% of control activity at 0.10uM
- NUAK1 (NUAK family kinase 1): 11.43% of control activity at 0.5uM
- SIK1 (salt inducible kinase 1): Kd 30.0 nM
- DDR2 (discoidin domain receptor tyrosine kinase 2): Kd 140.0 nM; 2.0% of control activity at 1.00uM
- BMP2K (BMP2 inducible kinase): 2.8% of control activity at 1uM; Kd 350.0 nM
- STK33 (serine/threonine kinase 33): Kd 37.0 nM
- ROCK1 (Rho associated coiled-coil containing protein kinase 1): Kd 870.0 nM
- VRK2 (VRK serine/threonine kinase 2): 9.8% of control activity at 1uM; Kd 710.0 nM
- STK24 (serine/threonine kinase 24): 6.3% of control activity at 1uM; Kd 380.0 nM; 11.02% of control activity at 0.5uM
- MINK1 (misshapen like kinase 1): 3.0% of control activity at 1uM; Kd 3.2 nM; 1.0% of control activity at 1.00uM; 5.0% of control activity at 0.10uM
- CLK3 (CDC like kinase 3): Kd 300.0 nM
- EPHA8 (EPH receptor A8): 1.4% of control activity at 1uM; Kd 9.0 nM; 10.52% of control activity at 0.5uM
- PLK2 (polo like kinase 2): Kd 960.0 nM
- SIK3 (SIK family kinase 3): 14.0% of control activity at 1uM; Kd 64.0 nM; 2.0% of control activity at 1.00uM; 9.0% of control activity at 0.10uM
- WEE2 (WEE2 oocyte meiosis inhibiting kinase): 0.1% of control activity at 1uM; Kd 94.0 nM
- CHEK2 (checkpoint kinase 2): Kd 120.0 nM; 10.0% of control activity at 1.00uM
- LYN (LYN proto-oncogene, Src family tyrosine kinase): 11.0% of control activity at 1uM; Kd 4.2 nM; 2.13% of control activity at 0.5uM; 6.0% of control activity at 0.5uM
- MAP3K7 (mitogen-activated protein kinase kinase kinase 7): 1.2% of control activity at 1uM; Kd 100.0 nM; 5.0% of control activity at 1.00uM
- EPHB3 (EPH receptor B3): Kd 210.0 nM; 1.0% of control activity at 1.00uM
- ULK3 (unc-51 like kinase 3): Kd 460.0 nM
- MAP4K2 (mitogen-activated protein kinase kinase kinase kinase 2): 0.0% of control activity at 1uM; Kd 3.1 nM; 4.0% of control activity at 1.00uM; 9.0% of control activity at 0.10uM
- BMPR2 (bone morphogenetic protein receptor type 2): 4.1% of control activity at 1uM; Kd 580.0 nM
- IKBKE (inhibitor of nuclear factor kappa B kinase subunit epsilon): Kd 53.0 nM; 6.0% of control activity at 1.00uM
- CIT (citron rho-interacting serine/threonine kinase): 8.4% of control activity at 1uM
- LCK (LCK proto-oncogene, Src family tyrosine kinase): 0.3% of control activity at 1uM; Kd 0.59 nM; 1.0% of control activity at 1.00uM; 1.0% of control activity at 0.10uM
- CSK (C-terminal Src kinase): 8.3% of control activity at 1uM; Kd 32.0 nM; 4.0% of control activity at 1.00uM; 12.33% of control activity at 0.5uM
- TNK2 (tyrosine kinase non receptor 2): Kd 29.0 nM; 3.54% of control activity at 0.5uM
- FYN (FYN proto-oncogene, Src family tyrosine kinase): Kd 11.0 nM
- PAK3 (p21 (RAC1) activated kinase 3): 9.9% of control activity at 0.5uM
- PHKA2 (phosphorylase kinase regulatory subunit alpha 2): 12.0% of control activity at 1.00uM
- NEK2 (NIMA related kinase 2): 0.3% of control activity at 1uM; 8.56% of control activity at 0.5uM
- GRK4 (G protein-coupled receptor kinase 4): 9.4% of control activity at 1uM
- SRC (SRC proto-oncogene, non-receptor tyrosine kinase): 1.0% of control activity at 1uM; Kd 1.0 nM; 1.0% of control activity at 1.00uM; 1.0% of control activity at 0.10uM
- ALK (ALK receptor tyrosine kinase): Kd 690.0 nM
- EIF2AK4 (eukaryotic translation initiation factor 2 alpha kinase 4): 0.5% of control activity at 1uM; Kd 270.0 nM
- DDR1 (discoidin domain receptor tyrosine kinase 1): Kd 120.0 nM
- CSNK1E (casein kinase 1 epsilon): 0.6% of control activity at 1uM; Kd 110.0 nM; 11.44% of control activity at 0.5uM
- NTRK1 (neurotrophic receptor tyrosine kinase 1): 7.0% of control activity at 1.00uM
- ABL2 (ABL proto-oncogene 2, non-receptor tyrosine kinase): 1.1% of control activity at 1uM; Kd 1.5 nM; 2.19% of control activity at 0.5uM
- SLK (STE20 like kinase): 0.6% of control activity at 1uM; Kd 4.7 nM
- PKMYT1 (protein kinase, membrane associated tyrosine/threonine 1): Kd 350.0 nM
- MAP4K4 (mitogen-activated protein kinase kinase kinase kinase 4): 0.1% of control activity at 1uM; Kd 8.2 nM; 1.03% of control activity at 0.5uM
- EPHA3 (EPH receptor A3): 12.0% of control activity at 1uM; Kd 5.8 nM
- MAP4K3 (mitogen-activated protein kinase kinase kinase kinase 3): 0.4% of control activity at 1uM; Kd 5.1 nM; 1.0% of control activity at 1.00uM; 3.0% of control activity at 0.10uM
- EPHB1 (EPH receptor B1): Kd 33.0 nM; 0.0% of control activity at 1.00uM; 12.0% of control activity at 0.10uM; 11.8% of control activity at 0.5uM
- NEK11 (NIMA related kinase 11): Kd 650.0 nM
- YES1 (YES proto-oncogene 1, Src family tyrosine kinase): 14.0% of control activity at 1uM; Kd 4.0 nM; 1.0% of control activity at 1.00uM; 2.0% of control activity at 0.10uM
- MAPK4 (mitogen-activated protein kinase 4): 6.6% of control activity at 1uM
- EIF2AK1 (eukaryotic translation initiation factor 2 alpha kinase 1): 6.6% of control activity at 1uM; Kd 630.0 nM
- DMPK (DM1 protein kinase): 0.9% of control activity at 1uM; Kd 91.0 nM
- TBK1 (TANK binding kinase 1): Kd 250.0 nM
- MERTK (MER proto-oncogene, tyrosine kinase): Kd 110.0 nM
- STK25 (serine/threonine kinase 25): 14.0% of control activity at 1uM; Kd 900.0 nM; 10.1% of control activity at 0.5uM
- KIT (KIT proto-oncogene, receptor tyrosine kinase): Kd 430.0 nM; Kd 73.0 nM; Kd 180.0 nM; Kd 270.0 nM
- CSF1R (colony stimulating factor 1 receptor): 3.0% of control activity at 1uM; Kd 380.0 nM
- MAP3K12 (mitogen-activated protein kinase kinase kinase 12): Kd 670.0 nM
- SIK2 (salt inducible kinase 2): 8.4% of control activity at 1uM; Kd 29.0 nM; 3.0% of control activity at 1.00uM; 8.0% of control activity at 0.10uM
- RIOK3 (RIO kinase 3): 4.4% of control activity at 1uM
- STK36 (serine/threonine kinase 36): Kd 570.0 nM
- PHKG1 (phosphorylase kinase catalytic subunit gamma 1): Kd 340.0 nM
- MYLK2 (myosin light chain kinase 2): 9.0% of control activity at 1uM
- FLT3 (fms related receptor tyrosine kinase 3): Kd 1000.0 nM
- MAP3K13 (mitogen-activated protein kinase kinase kinase 13): Kd 480.0 nM
- HCK (HCK proto-oncogene, Src family tyrosine kinase): 14.0% of control activity at 1uM; Kd 3.4 nM; 11.88% of control activity at 0.5uM
- ABL1 (ABL proto-oncogene 1, non-receptor tyrosine kinase): 0.2% of control activity at 1uM; 0.7% of control activity at 1uM; 0.9% of control activity at 1uM; 1.0% of control activity at 1uM
- PAK1 (p21 (RAC1) activated kinase 1): 6.7% of control activity at 1uM; 11.68% of control activity at 0.5uM
- ERBB3 (erb-b2 receptor tyrosine kinase 3): 0.9% of control activity at 1uM; Kd 0.77 nM
- RET (ret proto-oncogene): 11.0% of control activity at 1uM
- TLK1 (tousled like kinase 1): Kd 570.0 nM
- CAMKK2 (calcium/calmodulin dependent protein kinase kinase 2): Kd 780.0 nM
- SRPK3 (SRSF protein kinase 3): 5.6% of control activity at 1uM
- MAST1 (microtubule associated serine/threonine kinase 1): Kd 350.0 nM
- HIPK1 (homeodomain interacting protein kinase 1): Kd 520.0 nM
- TYRO3 (TYRO3 protein tyrosine kinase): Kd 61.0 nM
- SYK (spleen associated tyrosine kinase): 3.8% of control activity at 1uM; Kd 290.0 nM
- FES (FES proto-oncogene, tyrosine kinase): 7.8% of control activity at 1uM; Kd 330.0 nM
- FRK (fyn related Src family tyrosine kinase): 14.0% of control activity at 1uM; Kd 1.4 nM
- MAP3K4 (mitogen-activated protein kinase kinase kinase 4): 4.2% of control activity at 1uM; Kd 110.0 nM
- WEE1 (WEE1 G2 checkpoint kinase): 4.8% of control activity at 1uM; Kd 510.0 nM
- EPHA5 (EPH receptor A5): Kd 27.0 nM
- RIOK1 (RIO kinase 1): 6.9% of control activity at 1uM
- PTK2B (protein tyrosine kinase 2 beta): Kd 390.0 nM
- MAP3K9 (mitogen-activated protein kinase kinase kinase 9): 12.0% of control activity at 1uM
- TNIK (TRAF2 and NCK interacting kinase): 1.6% of control activity at 1uM; Kd 31.0 nM
- CAMK1D (calcium/calmodulin dependent protein kinase ID): 0.5% of control activity at 1uM; Kd 550.0 nM
- BLK (BLK proto-oncogene, Src family tyrosine kinase): 5.2% of control activity at 1uM; Kd 3.3 nM
- STK3 (serine/threonine kinase 3): 8.0% of control activity at 1uM; Kd 370.0 nM; 13.86% of control activity at 0.5uM
- ERBB2 (erb-b2 receptor tyrosine kinase 2): 11.0% of control activity at 1uM
- STK10 (serine/threonine kinase 10): 0.1% of control activity at 1uM; Kd 7.0 nM; 12.61% of control activity at 0.5uM
- CLK1 (CDC like kinase 1): Kd 600.0 nM
- LRRK2 (leucine rich repeat kinase 2): Kd 830.0 nM; Kd 500.0 nM
- EGFR (epidermal growth factor receptor): 1.1% of control activity at 1uM; 0.3% of control activity at 1uM; 0.1% of control activity at 1uM; 6.5% of control activity at 1uM
- MYLK (myosin light chain kinase): Kd 490.0 nM
- EPHA6 (EPH receptor A6): 4.38% of control activity at 0.5uM
- JAK2 (Janus kinase 2): 14.0% of control activity at 1uM
- STK35 (serine/threonine kinase 35): 0.3% of control activity at 1uM; Kd 2.0 nM
- RPS6KB1 (ribosomal protein S6 kinase B1): Kd 660.0 nM
- PDGFRB (platelet derived growth factor receptor beta): Kd 200.0 nM
- AXL (AXL receptor tyrosine kinase): 12.0% of control activity at 1uM; Kd 52.0 nM
- ROCK2 (Rho associated coiled-coil containing protein kinase 2): Kd 360.0 nM
- CSNK1D (casein kinase 1 delta): 1.8% of control activity at 1uM; Kd 240.0 nM; 10.86% of control activity at 0.5uM
- TNNI3K (TNNI3 interacting kinase): Kd 170.0 nM
- ERBB4 (erb-b2 receptor tyrosine kinase 4): 1.1% of control activity at 1uM; Kd 26.0 nM; 1.0% of control activity at 1.00uM; 9.0% of control activity at 0.10uM
- GAK (cyclin G associated kinase): 0.2% of control activity at 1uM; Kd 1.3 nM
- MAP3K20 (mitogen-activated protein kinase kinase kinase 20): Kd 80.0 nM
- MAP4K1 (mitogen-activated protein kinase kinase kinase kinase 1): Kd 15.0 nM
- PRKCQ (protein kinase C theta): Kd 910.0 nM
- STK26 (serine/threonine kinase 26): 2.6% of control activity at 1uM; Kd 37.0 nM; 7.0% of control activity at 1.00uM; 5.9% of control activity at 0.5uM
